Phenotype: glial cell
Species: Drosophila melanogaster
Database: FlyBase phenotype annotations (phenotypic class, or the anatomical structure affected)
Description: A supporting cell of the nervous system.
Identifier: FBbt:00005144
Parent terms: is a somatic cell; part of nervous system
Child terms with annotated genes: larval glial cell (54); CNS glial cell (68); midline glial cell (51); PNS glial cell (304); surface glial cell (30); larval lateral VNC glial cell (1); undifferentiated glial cell (22); adult glial cell (302); longitudinal glial cell (13)
Further genes annotated only to more specific terms: 380

Genes whose perturbation gives this phenotype (43):
- ac (achaete): ac<Hw-1> (ectopic) PMID:7768184
- Ada2b (transcriptional Adaptor 2b): Ada2b<1> PMID:18188155
- Buffy (buffy): Buffy<H37> PMID:20558283
- CG11426 (uncharacterized protein): CG11426<d05846> (increased number, third instar larval stage) PMID:34047015
- crn (crooked neck): crn<unspecified> PMID:17178401
- CycE (Cyclin E): CycE<AR95> (ectopic) PMID:15580266
- Dg (Dystroglycan): Dg<323> (somatic clone, third instar larval stage) PMID:17215867
- dib (disembodied): dib<unspecified> PMID:12676319
- dock (dreadlocks): dock<04723> PMID:12588847
- drd (drop dead): drd<1> PMID:8494644
- drpr (draper): drpr<Δ5> PMID:16772168
- ds (dachsous): ds<1> PMID:15102705; ds<33k> PMID:15102705
- eggroll (eggroll): eggroll<1> PMID:9382801
- foi (fear-of-intimacy): foi<B1-089> (cell non-autonomous, somatic clone) PMID:15464587
- fzr (fizzy-related): fzr<e6> (ectopic, third instar larval stage) PMID:18430931; fzr<3> (ectopic, third instar larval stage) PMID:18430931; fzr<8F3> (ectopic, somatic clone) PMID:18430931
- gcm (glial cells missing): gcm<rA87> PMID:17046740; gcm<N7-4> PMID:12618139; gcm<N7-4> (somatic clone) PMID:21708145
- hh (hedgehog): hh<ts2> PMID:8756723; hh<bar3> PMID:8756723
- hook (hook): hook<1> PMID:21562262
- hry (hairy): hry<1> (ectopic) PMID:7768184
- hth (homothorax): hth<Meis1-P2> (third instar larval stage) PMID:23536569
- htl (heartless): htl<AB42> (somatic clone) PMID:19597479
- Kr (Kruppel): Kr<1> PMID:9025064
- LanA (Laminin A): LanA<160> PMID:8787736; LanA<216> PMID:8787736; LanA<25> PMID:8787736; 2 more
- loco (locomotion defects): loco<P452> PMID:18430931
- mira (miranda): mira<L44> (increased number) PMID:19914234
- msi (musashi): msi<1> PMID:8043282
- N (Notch): N<l1N-ts1> (ectopic, conditional ts) PMID:12606283
- orion (orion): orion<1> (pupal stage) PMID:33758182
- pnt (pointed): pnt<Δ88> PMID:8033206
- Pten (Phosphatase and tensin homolog): Pten<117> (adult stage, somatic clone, increased number) PMID:19214224; Pten<117> (somatic clone) PMID:19214224
- Ptp69D (Protein tyrosine phosphatase 69D): Ptp69D<unspecified> PMID:10230791
- pyr (pyramus): pyr<c02915a> PMID:19597479
- rdgB (retinal degeneration B): rdgB<9> PMID:6811136
- repo (reversed polarity): repo<EX52> PMID:7768175; repo<00692> PMID:7768175; repo<03702> PMID:25046770; 1 more
- ripp (rippchen): ripp<unspecified> PMID:12676319
- sad (shadow): sad<unspecified> PMID:12676319
- shd (shade): shd<unspecified> PMID:12676319
- so (sine oculis): so<1> PMID:15102705
- spin (spinster): spin<k09905> PMID:21562262
- spo (spook): spo<unspecified> PMID:12676319
- sro (shroud): sro<unspecified> PMID:12676319
- ths (thisbe): ths<e02026> PMID:19597479
- vvl (ventral veins lacking): vvl<dfr-E82>; vvl<dfr-E82> (embryonic stage 14) PMID:16326080
